# positive regulation of phosphorylation of RNA polymerase II C-terminal domain (GO:1901409)

Organism: Caenorhabditis elegans
Source: WormEnrichr library Coexpression Predicted GO Biological Process 2018
Set type: genes predicted for the term from their co-expression with genes already linked to it

Genes (27):
aph-1, ari-1.4, ced-9, crn-1, cyn-10, dscc-1, efl-1, gfl-1, let-49, lin-37, lin-54, mei-1, mrg-1, mys-1, pen-2, pig-1, pmlr-1, pold-2, psf-1, rad-51, ran-1, rfc-3, ssup-72, taf-6.1, tbp-1,
thk-1, zen-4
